cellulose synthase (UDP-forming) activity
Dictyostelium discoideum, Gene Ontology annotations

Catalysis of the reaction: UDP-glucose + ((1,4)-beta-D-glucosyl)(n) = UDP + ((1,4)-beta-D-glucosyl)(n+1).

Identifier: GO:0016760
Parent terms: is a cellulose synthase activity; is a UDP-glucosyltransferase activity
Aspect: molecular function
Evidence codes: IDA direct assay; IEA electronic annotation; IMP mutant phenotype

Genes annotated directly (1):
- dcsA (UDP-glucose:1,4-beta-D-glucan 4-beta-D-glucosyltransferase): enables, IDA PMID:10681463; IMP PMID:10681463; IEA
